Organism: Rattus norvegicus
Source: miEAA, GO Annotations indirect mature

microRNAs (1):
- rno-miR-200a-3p

microRNA set: regulation of smooth muscle cell proliferation (GO:0048660)
